# proteosome-associated autoinflammatory syndrome 2

Organism: Mus musculus
Source: Alliance of Genome Resources disease annotations
Evidence codes: IEA electronic annotation

A proteasome-associated autoinflammatory syndrome that is characterized by severe inflammatory neutrophilic dermatitis, autoimmunity, and variable immunodeficiency and that has material basis in heterozygous mutation in the POMP gene on chromosome 13q12.

Associated genes (1):
- Pomp (proteasome maturation protein): implicated via orthology, IEA based on POMP (Hsa)

Identifier: DOID:0060914
Synonyms: POMP-RELATED CONDITION; PRAAS2
Parent terms: is a autosomal dominant disease; is a proteasome-associated autoinflammatory syndrome
